# Opioid-Related Disorders

Organism: Homo sapiens
Source: Comparative Toxicogenomics Database

Marker or mechanism genes (5):
- BMPER (BMP binding endothelial regulator): PMID 18438686
- C9 (complement C9): PMID 18438686
- NAV3 (neuron navigator 3): PMID 18438686
- PENK (proenkephalin): PMID 10321497
- TTC9 (tetratricopeptide repeat domain 9): PMID 18438686

Therapeutic target genes (1):
- CES1 (carboxylesterase 1): PMID 12679808

Identifier: MESH:D009293
